CONOTRUNCAL ANOMALY FACE SYNDROME
Homo sapiens, Enrichr library DisGeNET

Set type: genes associated with a disease
Resource: https://www.disgenet.org

Genes (23):
- ARVCF (ARVCF delta catenin family member)
- AWAT1 (acyl-CoA wax alcohol acyltransferase 1)
- CFC1 (cryptic, EGF-CFC family member 1)
- COMT (catechol-O-methyltransferase)
- CRKL (CRK like proto-oncogene, adaptor protein)
- DGCR (DiGeorge syndrome chromosome region)
- DGCR2 (DiGeorge syndrome critical region gene 2)
- DGCR6 (DiGeorge syndrome critical region gene 6)
- DGCR8 (DGCR8 microprocessor complex subunit)
- ESS2 (ess-2 spliceosome associated protein)
- FGF8 (fibroblast growth factor 8)
- GATA6 (GATA binding protein 6)
- GDF1 (growth differentiation factor 1)
- GP1BB (glycoprotein Ib platelet subunit beta)
- HIRA (histone cell cycle regulator)
- JMJD1C (jumonji domain containing 1C)
- NKX2-5 (NK2 homeobox 5)
- NKX2-6 (NK2 homeobox 6)
- RREB1 (ras responsive element binding protein 1)
- SEC24C (SEC24 homolog C, COPII component)
- TBX1 (T-box transcription factor 1)
- UFD1 (ubiquitin recognition factor in ER associated degradation 1)
- ZFPM2 (zinc finger protein, FOG family member 2)
